Intellectual disability-developmental delay-contractures syndrome ORPHA:3454
Homo sapiens, Enrichr library Orphanet Augmented 2021

Set type: genes associated with a disease
Resource: http://www.orphadata.org/

Genes (101):
- SLC22A17 (solute carrier family 22 member 17)
- TMSB15A (thymosin beta 15A)
- WNK3 (WNK lysine deficient protein kinase 3)
- GPRASP3 (G protein-coupled receptor associated sorting protein family member 3)
- RECK (reversion inducing cysteine rich protein with kazal motifs)
- CCDC184 (coiled-coil domain containing 184)
- TSPAN5 (tetraspanin 5)
- SAMD14 (sterile alpha motif domain containing 14)
- FKBP1B (FKBP prolyl isomerase 1B)
- MLLT11 (MLLT11 transcription factor 7 cofactor)
- TOX (thymocyte selection associated high mobility group box)
- TCEAL7 (transcription elongation factor A like 7)
- TMEFF1 (transmembrane protein with EGF like and two follistatin like domains 1)
- GAP43 (growth associated protein 43)
- CENPVL1 (centromere protein V like 1)
- APBB1 (amyloid beta precursor protein binding family B member 1)
- THYN1 (thymocyte nuclear protein 1)
- PABPC5 (poly(A) binding protein cytoplasmic 5)
- ZNF501 (zinc finger protein 501)
- MAPRE2 (microtubule associated protein RP/EB family member 2)
- PURG (purine rich element binding protein G)
- TSPAN18 (tetraspanin 18)
- FGFBP3 (fibroblast growth factor binding protein 3)
- SV2A (synaptic vesicle glycoprotein 2A)
- ZNF71 (zinc finger protein 71)
- TMSB15B (thymosin beta 15B)
- TCEAL8 (transcription elongation factor A like 8)
- NDN (necdin, MAGE family member)
- ZFP37 (ZFP37 zinc finger protein)
- ST8SIA2 (ST8 alpha-N-acetyl-neuraminide alpha-2,8-sialyltransferase 2)
- PNMA8A (PNMA family member 8A)
- ZNF827 (zinc finger protein 827)
- LRCH2 (leucine rich repeats and calponin homology domain containing 2)
- NUDT10 (nudix hydrolase 10)
- INA (internexin neuronal intermediate filament protein alpha)
- GPX7 (glutathione peroxidase 7)
- ENO2 (enolase 2)
- EHD3 (EH domain containing 3)
- USP44 (ubiquitin specific peptidase 44)
- PJA1 (praja ring finger ubiquitin ligase 1)
- AASS (aminoadipate-semialdehyde synthase)
- DACT1 (dishevelled binding antagonist of beta catenin 1)
- BEND4 (BEN domain containing 4)
- ZIK1 (zinc finger protein interacting with K protein 1)
- ZC3H12B (zinc finger CCCH-type containing 12B)
- NEFM (neurofilament medium chain)
- RAB39B (RAB39B, member RAS oncogene family)
- SYT11 (synaptotagmin 11)
- UBE2E3 (ubiquitin conjugating enzyme E2 E3)
- BEX2 (brain expressed X-linked 2)
- ZNF883 (zinc finger protein 883)
- FHL1 (four and a half LIM domains 1)
- ZNF518B (zinc finger protein 518B)
- SLC7A3 (solute carrier family 7 member 3)
- CRMP1 (collapsin response mediator protein 1)
- MAGED4B (MAGE family member D4B)
- MAGED4 (MAGE family member D4)
- BEX4 (brain expressed X-linked 4)
- SALL2 (spalt like transcription factor 2)
- PTPRD (protein tyrosine phosphatase receptor type D)
- ZFP28 (ZFP28 zinc finger protein)
- RAB9B (RAB9B, member RAS oncogene family)
- ZNF582 (zinc finger protein 582)
- CDH2 (cadherin 2)
- ZCCHC18 (zinc finger CCHC-type containing 18)
- DAB1 (DAB adaptor protein 1)
- GALNT8 (polypeptide N-acetylgalactosaminyltransferase 8)
- TMEM35A (transmembrane protein 35A)
- CACNG7 (calcium voltage-gated channel auxiliary subunit gamma 7)
- NEFL (neurofilament light chain)
- NAP1L3 (nucleosome assembly protein 1 like 3)
- LDHB (lactate dehydrogenase B)
- TRO (trophinin)
- JAM3 (junctional adhesion molecule 3)
- AGPAT4 (1-acylglycerol-3-phosphate O-acyltransferase 4)
- ZC4H2 (zinc finger C4H2-type containing)
- GSPT2 (G1 to S phase transition 2)
- GAL3ST3 (galactose-3-O-sulfotransferase 3)
- MAGEE1 (MAGE family member E1)
- SNRPN (small nuclear ribonucleoprotein polypeptide N)
- REEP2 (receptor accessory protein 2)
- TUBA1A (tubulin alpha 1a)
- PHC1 (polyhomeotic homolog 1)
- FAM171A1 (family with sequence similarity 171 member A1)
- CDO1 (cysteine dioxygenase type 1)
- DCHS1 (dachsous cadherin-related 1)
- ZSCAN23 (zinc finger and SCAN domain containing 23)
- NREP (neuronal regeneration related protein)
- KIF5A (kinesin family member 5A)
- MAGEL2 (MAGE family member L2)
- BEND5 (BEN domain containing 5)
- PKIA (cAMP-dependent protein kinase inhibitor alpha)
- MAGED1 (MAGE family member D1)
- MICU3 (mitochondrial calcium uptake 3)
- H2BW2 (H2B.W histone 2)
- ZNF711 (ZFX family zinc finger ZNF711)
- BEX1 (brain expressed X-linked 1)
- NUDT11 (nudix hydrolase 11)
- CDIP1 (cell death inducing p53 target 1)
- SMO (smoothened, frizzled class receptor)
- CIB2 (calcium and integrin binding family member 2)
